# sensory organ development

Organism: Drosophila melanogaster
Source: Gene Ontology annotations
Aspect: biological process
Further genes annotated only to more specific terms: 415
Evidence codes: IBA biological aspect of ancestor; IEA electronic annotation; IGI genetic interaction; IMP mutant phenotype; ISS sequence or structural similarity; TAS traceable author statement

The process whose specific outcome is the progression of sensory organs over time, from its formation to the mature structure.

Genes annotated directly (48):
- ab (abrupt): involved in, IMP PMID:7498790; IEA
- ac (achaete): involved in, IMP PMID:24190881
- amos (absent MD neurons and olfactory sensilla): involved in, IMP PMID:17260155; IBA
- aPKC (atypical protein kinase C): involved in, IMP PMID:15901829
- atk (artichoke): involved in, IMP PMID:24496014
- ato (atonal): involved in, IMP PMID:17260155; IBA
- cato (cousin of atonal): involved in, TAS PMID:12142008; IMP PMID:20346138; IBA
- cbt (cabut): involved in, IMP PMID:10835395
- chn (charlatan): involved in, IMP PMID:15703278
- ck (crinkled): involved in, IMP PMID:18461180; IBA; IEA
- Cul3 (Cullin 3): involved in, IMP PMID:15511641
- Cyp303a1 (Cytochrome P450 303a1): involved in, IMP PMID:15327788
- da (daughterless): involved in, IGI with sens PMID:16554363; IGI with sc PMID:16554363; IMP PMID:16554363
- Delta (delta): involved in, IMP PMID:16093323
- E(spl)m2-BFM (Enhancer of split m2, Bearded family member): involved in, IMP PMID:10903170; IEA
- E(spl)m4-BFM (Enhancer of split m4, Bearded family member): involved in, IMP PMID:10446264; IEA
- E(spl)m6-BFM (Enhancer of split m6, Bearded family member): involved in, IMP PMID:10903170
- E(spl)malpha-BFM (Enhancer of split malpha, Bearded family member): involved in, IMP PMID:10446264; IEA
- Eb1 (Eb1): involved in, IMP PMID:15591130
- ed (echinoid): involved in, IMP PMID:14623820
- edl (ETS-domain lacking): involved in, IMP PMID:12874129
- frc (fringe connection): involved in, IMP PMID:11533661
- fred (friend of echinoid): involved in, IMP PMID:12679104
- fw (furrowed): involved in, IMP PMID:9006078
- insc (inscuteable): involved in, TAS PMID:10973066
- l(2)gd1 (lethal (2) giant discs 1): involved in, IMP PMID:12648493
- l(2)gl (lethal (2) giant larvae): involved in, IMP PMID:12725738
- mib1 (mind bomb 1): involved in, IMP PMID:16093323
- N (Notch): involved in, IMP PMID:11719214
- neur (neuralized): involved in, IMP PMID:10970873
- phyl (phyllopod): involved in, IMP PMID:11526076
- Poxn (Pox neuro): involved in, IMP PMID:11277402; IMP PMID:12421707; IBA
- salm (spalt major): involved in, IMP PMID:11171396; IMP PMID:12925729
- salr (spalt-related): involved in, IMP PMID:12925729
- sc (scute): involved in, IMP PMID:16554363; IMP PMID:24190881; IBA
- scra (scraps): involved in, IMP PMID:18295597
- sd (scalloped): involved in, IMP PMID:12782275
- sens (senseless): involved in, IGI with sc PMID:16554363; IGI with da PMID:16554363; IMP PMID:16554363; IMP PMID:16624856
- seq (sequoia): involved in, IMP PMID:19444309
- Ser (Serrate): involved in, IMP PMID:16093323
- sina (seven in absentia): involved in, IMP PMID:11526076
- sinah (sina homologue): involved in, ISS
- spdo (sanpodo): involved in, IMP PMID:15901829
- tant (tantalus): involved in, IMP PMID:11397012
- tap (target of Poxn): involved in, TAS PMID:12142008; IBA
- temp (tempura): involved in, IMP PMID:24492843
- tws (twins): involved in, IMP PMID:8050365
- WASp (WASp): involved in, IMP PMID:11884035

Genes annotated directly: involved in, IBA (9):
- ey (eyeless)
- l(1)sc (lethal of scute)
- toe (twin of eyg)
- dimm (dimmed)
- Myo28B1 (Myosin 28B1)
- sv (shaven)
- eyg (eyegone)
- toy (twin of eyeless)
- Oli (Olig family)

Genes annotated directly: involved in, IEA (5):
- br (broad)
- Ocho (ocho)
- Tom (Twin of m4)
- trc (tricornered)
- wts (warts)

Identifier: GO:0007423
Synonyms: sense organ development
Parent terms: is a animal organ development
Child terms with annotated genes: eye development (379); sensory organ boundary specification (27); ocellus development (4); chaeta development (89); sensory organ precursor cell division (10); sex comb development (9); sensory organ morphogenesis (301)
